microRNA set: myosin light chain binding (GO:0032027)
Species: Mus musculus
Database: miEAA, GO Annotations indirect mature

microRNAs (7):
mmu-miR-150-5p, mmu-miR-1894-5p, mmu-miR-3090-3p, mmu-miR-3473c, mmu-miR-509-5p, mmu-miR-654-3p, mmu-miR-9-5p
